# NKX2-2

Organism: Homo sapiens
Source: Harmonizome dataset Pathway Commons Protein-Protein Interactions
Set type: interacting protein
Association: protein-protein associations from low-throughput or high-throughput protein-protein interaction data
Measurement: association by data aggregation

NK2 homeobox 2. The protein encoded by this gene contains a homeobox domain and may be involved in the morphogenesis of the central nervous system. This gene is found on chromosome 20 near NKX2-4, and these two genes appear to be duplicated on chromosome 14 in the form of TITF1 and NKX2-8. The encoded protein is likely to be a nuclear transcription factor. [provided by RefSeq, Jul 2008] (NCBI Entrez Gene Database, 4821)

Genes (3):
- HDAC1 (histone deacetylase 1)
- OLIG2 (oligodendrocyte transcription factor 2)
- SIN3A (SIN3 transcription regulator family member A)

Link: http://www.ncbi.nlm.nih.gov/gene/4821
